ZNF350 (zinc finger protein 350)
Homo sapiens, ChEA3 tissue library, fibroblast

Content: genes co-expressed with the factor in samples of this tissue

Co-expressed genes (300):
CELP RGS22 RP11-648O15.1 DYNLL1P7 RP11-367G18.2 RPL21P66 SPATS2 RPL21P67 RP11-23E10.4 PTGR2 BTBD10P1 FAM153CP ARHGEF15 IZUMO1 CTD-3214H19.12 CTC-539A10.7 GRIK4 TCEAL3 HVCN1 IPO7P2 RP11-203F10.6 FADS6 RPS15AP11 IZUMO2 SREK1IP1
AC073065.3 RCL1 IRAK1BP1 CTD-2550O8.5 PPEF1 THAP3 HACE1 GNAI3 C12orf43 AGBL1 KCNJ16 RPL21P126 RWDD4P1 FMC1 USP48 LYRM2 EIF2AK2 SCIMP RFX4 CFAP184 CTD-2090I13.3 RPL21P42 TIMM23B OLAH C5AR2
NUFIP1P1 USP9YP3 ZNF219 SYK ATF4P3 LRWD1 ACBD7 RP11-390M11.1 CTC-425K20.1 GLB1L3 DAND5 PAFAH1B3 RP11-492M23.2 ZDHHC24 ZNF490 CFHR1 CCDC144CP ZNF684 AC004953.1 ZNF616 SLC4A8 FHIT RPL15P3 ANKRD11 GPR82
CIITA KCNE3 MRPL47 MYL12A TUBB2BP1 TMCC1 GPR160 EIF1AX ST8SIA4 PAEP LRRD1 NPY6RP PBX1 IPO5P1 P2RX3 GTF2IP7 NACC2 PLEKHD1 NMUR1 ZNF567 ATP5MF CCDC180 MYCBPAP AC005281.1 MMP24OS
DNASE1L3 CCDC198 LA16C-431H6.6 RP11-506B6.7 SAMD10 TRMT10B DNAJC16 RPL32P3 RNF157 CASP10 TMEM191C CLIC4P1 PGA3 TARM1 MTND4P30 RPL21P131 ZNF814 SDK2 RCSD1 GNLY RNF222 SHCBP1L AC013399.3 SPN GEMIN6
CRIPTO3 HOGA1 KLK2 GRM7 HAP1 SCARF1 SCNM1 ELOVL7 MFSD2B NPHS1 RP11-339B9.1 ZNF461 CCDC152 AC008565.1 RPL21P119 MYL10 TMEM17 OTUD6A RP11-294O2.1 UFC1 SLC25A30 MRPS31P5 AC013474.4 LBHD1 ASZ1
C8orf76 LDHBP1 MTCO3P21 SELENBP1 TASOR CMB9-22P13.1 C19orf44 RP11-680E19.1 FBXO24 TCAM1P ZSCAN18 EMC3-AS1 FUT9 PI4KAP1 DPH1 IFT20 ZNF200 PLA2G2D MEFV RP11-737O24.3 ETFB CTC-454I21.3 P2RX4 ZNF8 RP11-226E21.4
SLC36A3 KIR3DX1 CASQ1 CNBD2 LILRB5 SEC14L6 FTH1P4 SPA17 MTND2P12 RPAIN COG7 FUBP3 PIGH AL354828.1 KCTD1 TTC22 RP11-162G10.1 CFAP68 MTND4P11 CYP8B1 UEVLD C2orf81 HOOK2 TSEN54 ZNF716
GABRG3 CH17-223I5.7 ACTR3 PPA2 PXMP4 RP5-966M1.5 CCDC90B SMPD3 TFB1M NME6 ANKRD40 SLC19A3 PABPC1P11 SPANXD VHL UNGP1 CLNK BDH1 EXPH5 CYP2B6 DYNLT2B LIAS NECTIN4 FTLP10 SLC52A1
ZNF620 NDUFAF8 UNC13C PPP3CB GUSBP5 IMMP1L FBXO43 NPAP1 RBM20 SLC15A2 ICAM2 PIGR AC009302.2 GAS7 CXCR2 BCL2L15 KLHL26 FBXO27 LRRC36 SLC68A1 TMEM40 MTRF1 CD84 DAPK2 CTD-2353N24.1
TSGA10 PRKAA2 RP11-486A14.1 PTGES3L DENND6B CSF3R ALDH8A1 RP11-307A17.2 SLC29A4 CNOT4 RIPOR2 TRAPPC2 RP13-130D24.1 ZNF264 ACSM2A ACTG1P9 RNF141 ALG11 ABCA13 ZNF780A HAMP PDLIM4 HSP90AB7P C8orf34 RP3-522D1.2
CFAP107 RAB3IP ISLR2 SERPINA10 PDE6A NTRK3 SETD4 ADGRE2 RP11-804M7.1 FBXO15 SLC28A2 RP11-52B19.10 SLC30A3 SLC35G5 PKNOX1 ADA2 ZMYND10 ZC3H12B SUN3 RP11-515E23.1 ISG20L2 AL353898.1 ZEB1 TMC4 RASSF5
